microRNA set: male-specific defense response to bacterium (GO:0050831)
Species: Rattus norvegicus
Database: miEAA, GO Annotations indirect mature

microRNAs (1):
- rno-miR-141-3p
